Organism: Rattus norvegicus
Source: Rat Genome Database disease ontology annotations
Evidence codes: ISO sequence orthology

Genes annotated directly (2):
- Dock6 (dedicator of cytokinesis 6): ISO from OMIM; ISO from ClinVar PMID:16199547
- Notch1 (notch receptor 1): ISO from ClinVar PMID:18593716

Disease: Adams-Oliver syndrome 2
An Adams-Oliver syndrome that is characterized by aplasia cutis congenita and terminal transverse limb defects, in association with variable involvement of the brain, eyes, and cardiovascular systems and that has material basis in homozygous or compound heterozygous mutation in the DOCK6 gene on chromosome 19p13.2.
Identifier: DOID:0061345
Synonyms: AOS2; DOCK6-related condition
Parent terms: is a autosomal recessive disease; is a Adams-Oliver syndrome
